# nucleosome binding

Organism: Candida parapsilosis CDC317
Source: Gene Ontology annotations
Aspect: molecular function
Evidence codes: IEA electronic annotation

Binding to a nucleosome, a complex comprised of DNA wound around a multisubunit core and associated proteins, which forms the primary packing unit of DNA into higher order structures.

Genes annotated directly (2):
- ISW2 (DNA translocase): enables, IEA
- CPAR2_108750 (chromatin-remodeling ATPase): enables, IEA

Identifier: GO:0031491
Parent terms: is a chromatin binding; is a protein-containing complex binding
